Organism: Mus musculus (genes given as human orthologs)
Source: Harmonizome dataset Allen Brain Atlas Adult Mouse Brain Tissue Gene Expression Profiles
Set type: tissue
Association: gene-tissue associations by differential expression of gene across tissues
Measurement: gene expression by in situ hybridization

High expression (513):
C14orf93, EIF4A2, WASHC3, NR6A1, ZBTB44, C19orf38, SLC46A3, RAD21, CIP2A, CERS2, GJD3, TSLIG2, MRC2, NEK3, APOH, ARL9, EMILIN1, NAE1, PARP12, FITM1, LRCOL1, USP18, RAD54B, CHGB, TEX36,
PHTF1, GJA5, CECR2, EIF2B1, LRIG3, GSTCD, C3AR1, PTH, RPP25, SOCS4, ABHD15, XAF1, UPK1A, OPTC, NHEJ1, IFTAP, KIF22, POF1B, ZNF551, OAS2, GIGYF2, DHX35, MROH9, MYF6, TSPO2,
MCMDC2, VSIG10L, ATP2B3, OR8I2, CLEC4M, SUN3, NINL, TRAM1, CD37, NOX4, LDLRAD3, COL1A2, CYTH4, ARK2N, SLC38A11, PIGN, PLAT, H2BC18, SYCP1, CD177, TEP1, NEK2, AQP2, OR51D1, AP5B1,
ITIH4, KLF15, RP1, KIF4A, RHBDL2, NID1, PEDS1, SLC6A20, SP6, HPSE, PCDHGB3, OR13D1, ZBTB12, POU4F2, BMPR1A, ZFP28, ZNF566, SPATA46, MAGEA10, STYK1, RHOBTB1, TRIM60, SPIDR, NUDT2, PCGF3,
C11orf86, FAM151B, UTP11, MED1, ADGRG6, PTH2R, PCDHGA6, CRYGB, ZNRF4, EN2, TRMT44, GATA3, MFNG, PRKAG3, PRDM11, RRH, TSEN2, CD14, SERPINB7, CFL1, TRAM1L1, NUFIP2, ANKRD53, CFAP119, PTPN21,
KLHDC7A, ITIH2, TMEM174, CITED1, LEMD2, KCNQ1, PCDHGB5, UPP1, METTL16, PLA2G4E, RSBN1, CFAP184, SHROOM4, VTN, RIPOR3, CWF19L2, CST5, TESPA1, TAF3, COL4A6, MMP21, KRT79, ANKRD44, ZFYVE26, MSH4,
PDXP, SLC47A1, IQCF5, COMMD7, LRRC19, UBE2L6, COL18A1, S100A3, TMEM260, MAP3K14, PALLD, FAM90A1, GASK1B, PARP14, ZDHHC16, FABP4, NINJ2, GYPC, PHLDB1, ACTN2, KRT39, DESI1, UPK2, CRYBB1, NUP42,
NFE2L3, VEGFA, THRAP3, GATA4, UFM1, UBE2C, LRIF1, MMS22L, PTPRC, TTC21B, CKAP5, THOC1, PRDM14, ZDHHC11, APLN, ACSBG1, SEMA7A, ANXA1, TOGARAM1, CLEC11A, OR5I1, ATPSCKMT, ASPG, MGAT3, RPE65,
PNN, ATXN7, ZNF219, PAX7, TUFT1, HUS1, EFNA2, IL18R1, LOC100129520, RAB3A, ARHGEF39, NKAIN1, HEPACAM, LHPP, SUGT1, MLPH, TBPL2, MEX3C, CSF2RA, LPO, COL1A1, PEG3, PHLDA1, WDR54, SLC45A4,
LTBP4, S100A1, HOXC9, YOD1, TRPM8, KRTAP13-2, MNAT1, EGFL8, KIF27, RRP1B, PHACTR3, GATAD2A, KPNA4, C6orf118, SERPINB13, CATSPERD, ITGB7, LRIG1, PTPRM, C15orf40, OR1M1, POLR3GL, INKA1, KIAA0825, TMEM82,
EXPH5, ARPC5L, TCF7L1, CD300A, RNF40, WDFY2, CENPI, TEX13A, UBD, STX18, AIRIM, ERRFI1, ZNF35, VSIG4, ST14, SUN5, ANPEP, PLAG1, MAD2L1BP, DLST, ZMIZ1, SP110, ZNF397, TMEM101, IFNA4,
STK35, KITLG, RINT1, CCDC120, LYPD5, IL38, FRAT2, DRC5, SLC43A1, KCNK15, ZMAT1, PLXDC1, PRKD1, PSMD6, DECR1, RALGAPA2, HEATR5B, FBXW5, RUNDC3B, ITGAE, C6orf120, ZNF583, PFDN4, ICAM2, CNKSR1,
RGS9BP, TIMP4, CTR9, TUBGCP4, MARCHF3, SVEP1, SNRNP25, TMEM267, INVS, SBK3, AEBP1, FHIP2A, SDR16C5, OR2AG1, ITPRIPL2, LSM2, PRR16, CSRP3, LY6G5C, CFB, RBM48, GFOD2, C5orf46, PDCD2L, RAB21,
PCDHA6, TJP2, KCNMB2, ODF2, BARX1, OPN1SW, ABRAXAS1, VSIG8, SLC67A2, IL10RA, SOS1, KRT27, DIPK2A, CASQ2, LYG1, SNED1, ANKRD16, AWAT2, GRID2, EFCAB9, MYBPC3, BTBD6, ATP1A2, MRPL44, ASTN2,
VGLL1, TTPA, SAMD4A, ZNF212, FHIT, APPL2, DYRK1A, C6orf141, GAREM2, NEUROD1, TGFB1, TNNI2, SLC25A26, NIM1K, ARHGAP31, GNG13, LIPK, CENPU, SEPTIN14, ANTXR2, POM121L2, CEP76, GPR39, RPS6KA1, GPR137C,
CADM3, FXYD3, EFEMP1, FKBP8, LXN, DPY19L4, MECP2, PTHLH, PFN4, LOC100507656, ACOT2, DRAXIN, UNKL, MBD3L1, PNPLA3, FOXD1, GBP4, RDH11, SUPT5H, LHX1, GK, JHY, SERTAD3, CRISPLD2, UBL7,
ERICH6B, GCM1, TKFC, PCP2, LGI4, PAQR7, TAS1R3, ATN1, ACSM5, RBM39, ROBO3, OASL, MUSTN1, GRK6, JMY, CXCR5, ITFG1, UGT2A3, IFNGR2, ADA, CAD, HBEGF, MRI1, PAQR6, LY6G6D,
TRNAU1AP, NOTCH2, MLLT1, ZFP36, MYL9, CIMAP2, ORAI3, INSM1, MGME1, SLC16A11, BANF1, FER1L5, MRPL1, FGFBP3, BFSP1, MCAT, CCSER2, LRRC20, CSHL1, WBP2NL, TOP1MT, PALM3, GDF10, MYO1F, UGT1A1,
NCAPH, SLC34A3, ANKRD23, ANKK1, SEPTIN12, ZFHX3, RLIG1, ZNF646, CEP15, DOCK5, USP36, EVA1C, TMEM151B, CNTN6, SULT6B1, SEMA3D, ZMYM1, PLCH2, LILRA5, SLAMF6, MCM5, SLC9A3, METAP2, PALM2AKAP2, IL33R,
GJD4, OSR1, SMCR8, USP42, SYNDIG1, SCX, CD84, TXK, TUBB3, TMEM64, TLE3, OR51A7, CSAD, MEF2A, FOXP3, LYPD6B, RPS20, CHD7, MPP3, ZBTB46, CAVIN3, WNT5B, LNPEP, TBX4, AHNAK,
LCAT, GSAP, FGF7, SLC26A11, NPNT, PES1, GSTM5, GDAP1L1, FAAP24, IL25, NEK4, CATSPERG, SLC6A12

Low expression (509):
TBC1D32, CETN3, CD46, SLC10A1, ADAMTS6, CHMP6, SPN, FOXJ3, OR6N1, BCL3, C22orf23, MCM4, H3C15, OR10Q1, LYPD4, CENPN, TMEM121, GABPA, PEAK1, COL6A6, TM7SF2, KRCC1, SLC25A32, OR9Q1, HEBP2,
ADORA2A, SFT2D2, RNF121, LEFTY2, TBC1D10C, CPA5, LYPD3, F13A1, MARCO, RABGAP1L, ALG9, ART5, FAM53A, RIN3, CFAP251, KIF18A, ADRA2B, CFAP65, SLC75A1, PRAP1, CD300LG, CRPPA, RAVER1, BPIFB1, TTLL10,
EDEM1, TRAPPC3L, COQ8B, SALL3, PTRH2, DDIT4L, OR1S1, PHOX2A, GPRIN2, PUM1, TSSK4, ITGA1, CCDC185, EXOC7, CXCL2, PHF6, KDM4D, PRPSAP1, SPATA13, LRRC57, PRKAB1, TOR4A, BACE2, ARL6, FABP3,
MAP9, GLTPD2, TMEM54, GPR61, SYDE2, PLXNA2, BMP1, ASB14, ZC2HC1B, AANAT, HMGXB3, MOB3A, VKORC1, VIPR1, NIN, ZNF605, LIG4, ASIC5, TRPM5, NFE2L2, MIER2, TMEM237, SMIM5, SMIM23, NR5A1,
GUCY1B1, PTBP2, BRIP1, PDE8A, POLQ, TBX6, ABCB4, B3GNT3, MICU2, MYL12B, FAM229B, PLAAT5, P2RX2, REST, ACMSD, IGSF1, ENTREP1, FSIP1, ETFDH, DNAH9, ZNF770, RPL30, MACO1, GAS2L1, FCF1,
PPP1R2, SLC31A1, JAM2, LOC100130301, SLC44A3, C1orf53, PTPN1, NPC1L1, CLCA2, UTP18, PPP1CA, RNF186, CYP17A1, GSTM1, ZNF474, TRPM1, LIMD1, MALL, FOXG1, CTDP1, PRPF4, TVP23B, SSPN, ZFP3, CCDC134,
SPCS2, SIPA1L3, LRP2, IFT22, SLC35D2, MRPS23, NRM, VN1R4, NKAIN2, BBS10, CCDC117, RIPK3, GTF3A, SPATA31G1, FAM170A, TBXT, PLAC8, TIGD4, ONECUT2, GRK1, IL18BP, L3HYPDH, EBPL, GDF5, CHIT1,
HARS2, FAM76A, SEC16A, TAB2, NAT1, SYNPO, TMEM52, PAK6, PGLYRP3, CADM2, NPFF, ABHD12B, ILKAP, ZW10, TMPRSS7, NAGK, ATG7, PRSS50, COLEC10, BYSL, IBA57, TMC4, CCDC54, CMPK1, NALCN,
TTC12, TTC29, PHF21B, XRN1, BRCA2, ANKS3, NDUFAF8, UMOD, SYCE1, COP1, HOXB3, TAAR5, DUSP14, CXCL16, RLIM, RHBDF1, IL6, FARS2, SRD5A3, GLT6D1, LGALS12, OSM, NDUFA7, ACAP2, NTRK3,
IRF8, DNAJB7, VRTN, TSSC4, PDK1, TEX46, UPF3B, MED10, CPSF4, RAMP1, SOCS3, PTGS2, TTLL9, LEMD3, MRPL50, ADGRG4, SNAPC2, CDC14A, KLHL15, RFX3, DEPDC7, FILIP1, PMEPA1, MID1, MAGEB1,
NR2C2AP, GPR19, PLEKHM1, CCDC57, ZNF341, TUBGCP6, SLC35B3, CSN2, LAT2, BIRC5, OR13G1, PCGF5, CAPG, VPS4A, GPR62, LHFPL1, CTXN2, PRPF40B, FMNL3, EYA4, MORN1, SMCO1, RCOR2, TOP2B, TEAD4,
JPT1, ALDH1A3, RPAP3, DRC1, DPEP2, PPP1R9A, TRIP13, XKR5, CRHR2, CHRNA1, UFL1, LRRD1, RFC1, YBX1, ZNF799, LSM3, FOXA2, MORN5, NUAK1, PON3, XCL1, CCNL1, EIF2S1, TSHR, VPS29,
ASH1L, MOSPD2, MR1, RRM2, SH3BGRL, WDR17, FLRT1, ARPC3, LRR1, GALNT16, CFTR, PLAUR, TMEM161B, CEP55, KISS1R, ARID3A, TGM5, ALOX12B, YES1, SHPK, TOR2A, DLGAP5, ARPC1A, QRFP, SMG8,
AZIN1, NEURL1B, IL6R, CAMK1D, SIM1, TFR2, ELMO3, VHL, FANK1, POU4F1, OR10V1, C10orf71, PKHD1, LRRC8D, TSTD2, AVPR1A, PID1, ZNF395, R3HDM1, RBFOX1, ANKRD61, GFRA3, EFHD2, ASCL2, GNAI3,
DYNLT2B, TAF12, B3GALT1, TMTC3, CDCA7, WDR74, OIT3, PIGF, TPP2, MYO5B, HYCC1, KIF11, TONSL, NXPE4, SLC22A3, METTL1, ADAMTS18, MYL6B, GRHL2, ZNF628, AP1G1, FBXL6, OSGIN1, DPY19L1, CUL5,
TGFBR1, LMOD3, MYCT1, STX3, EAF2, TMPRSS3, CFAP43, BEND3, DNTTIP2, ARPC5, TRAK2, RAPSN, C1GALT1, BRME1, DUSP9, TRAM2, RPL35, LCLAT1, ZC3H12B, ELF4, FANCI, MIOS, PLK3, KLHL29, PAICS,
IQCE, PRDM5, ISLR2, BPIFA2, PCDH9, C12orf60, ZDHHC22, DHDH, RHOF, HSF2, FBXO41, MRPS31, MRGPRD, GALR2, CLCA4, PALB2, CATSPER3, LZTS1, PNLIPRP1, PRPF18, DCAF10, CTBP1, AARSD1, PLIN1, MRPL30,
MACROD2, RSPH3, TXNIP, RBBP9, KDM5D, TSPAN32, DBNL, PRRX1, MOSPD1, SPATA24, GABRA2, PPIH, HIVEP3, AUNIP, ZNF790, LSM10, EPS8L3, PPID, CNMD, CDA, CFAP300, TARM1, CCL1, CCER1, MSH5,
DNAL1, IFT27, ZNF616, TLCD2, PGLS, AMBP, MYBL2, NODAL, ZHX1, FASTKD5, TECTA, ERICH3, RAD54L, PCDHA5, ABHD2, DPM3, MSL3, C20orf173, MED13L, HS2ST1, BHMT2, NAGLU, CPNE8, OR4C45, CCR10,
PHACTR1, KRTCAP2, CC2D1B, ZNF560, TIPARP, SLCO1B3, LIN7C, ZNF25, MEP1A, TBX2, PIWIL2, SAMD12, COPZ1, LILRB3, FHL5, ADGRV1, GALNT7, KRT82, KPRP, RBM4B, PPIL1, TMEM209, SARAF, HYPK, MMP7,
EEF1AKMT2, CASC3, GC, PKD2L2, SFTPA1, DNAJC14, ATG9B, PINX1, METTL18

Gene set: Nucleus of the lateral lemniscus, dorsal part
